# Diseases of the neuronal system

Organism: Homo sapiens
Source: Harmonizome dataset Reactome Pathways 2024
Set type: pathway
Association: protein-pathway associations from curated pathways
Measurement: association by literature curation

Genes (13):
TTR, RDH5, RLBP1, LRAT, RBP1, RDH12, OPN1LW, OPN1MW, OPN1SW, NAPEPLD, ABCA4, RBP4, STRA6

Link: https://reactome.org/PathwayBrowser/#/R-HSA-9675143
